microRNA set: low-density lipoprotein particle receptor binding
Species: Homo sapiens
Database: miEAA, miRPathDB GO Molecular function mature

microRNAs (4):
- hsa-miR-206
- hsa-miR-15b-5p
- hsa-miR-1184
- hsa-miR-3174
